JNJ-42396302
Homo sapiens, Probes & Drugs

Targets (14):
- PDE5A (phosphodiesterase 5A): biochemical pActivity 5.07
- PDE9A (phosphodiesterase 9A): biochemical pActivity 4.48
- PDE11A (phosphodiesterase 11A): biochemical pActivity 4.34
- PDE6A (phosphodiesterase 6A): biochemical pActivity 4.07
- PDE2A (phosphodiesterase 2A): biochemical pActivity 4.5
- PDE8A (phosphodiesterase 8A): biochemical pActivity 4.39
- PDE4D (phosphodiesterase 4D): biochemical pActivity 4.82
- PDE7A (phosphodiesterase 7A): biochemical pActivity 4.64
- PDE10A (phosphodiesterase 10A): inhibitor; biochemical pActivity 7.4; cellular pActivity 7.89
- HTR2B (5-hydroxytryptamine receptor 2B): biochemical pActivity 5.64
- PDE3A (phosphodiesterase 3A): biochemical pActivity 4.31
- HTR7 (5-hydroxytryptamine receptor 7): biochemical pActivity 5.06
- HTR2C (5-hydroxytryptamine receptor 2C): biochemical pActivity 5.68
- PDE1B (phosphodiesterase 1B): biochemical pActivity 5.47
